Organism: Macaca mulatta
Source: Gene Ontology annotations
Aspect: molecular function
Evidence codes: IEA electronic annotation

Genes annotated directly (2):
- ABCB6 (ATP binding cassette subfamily B member 6): enables, IEA
- ATG9A (autophagy related 9A): enables, IEA

GO term: ABC-type heme transporter activity
Catalysis of the reaction: ATP + H2O + heme(in) = ADP + phosphate + heme(out).
Identifier: GO:0015439
Synonyms: ATP-dependent heme transmembrane transporter activity; haem-transporting ATPase activity; heme-transporting ATPase activity
Parent terms: is a heme transmembrane transporter activity; is a ABC-type transporter activity
